# STAT5B (signal transducer and activator of transcription 5B)

Organism: Homo sapiens
Source: ChEA3 tissue library, muscle
Content: genes co-expressed with the factor in samples of this tissue

Co-expressed genes (300):
EEPD1, PYGM, TCEA3, COQ8A, MYOZ1, PFKM, PRKN, RORC, KIF1C, ALDH1L1, CAND2, RPL3L, CAMK2B, IPO13, RPUSD4, ANKRD23, FEM1A, OGDH, RNF123, DCAF6, PHKG1, KCNJ11, SATB1, CACNA1S, PACSIN3,
FYCO1, ATP1A2, ADSS1, TFEB, POU6F1, STIM1, CBX7, DGLUCY, PGM1, SCN4A, KCNA7, CASQ1, MAPT, CLIC5, FHL3, TMOD4, PRKCQ, KBTBD12, CRY2, JPH1, NEURL1, ASB8, TMEM38A, P2RY2, CAMK2A,
DYRK1B, TNNI2, USP19, AKAP1, DUSP26, SEMA4D, HJV, RNF157, EEF1A2, DCAF8, MYLK2, RXRA, ATP2A1, TRAPPC9, ILRUN, SEMA6C, ACSS2, AMPD1, CLCN4, RAF1, TRIM54, ZNF76, C22orf39, UBE2D4, SETD3,
TACC2, CAMK2G, APOBEC2, CLCN1, SMTNL2, GPD1, PFKFB1, MBP, TCAP, KCNJ12, CEP85, BCL2, MAPK12, LMOD3, NMNAT3, POLR3E, TADA2B, PLCD4, MYOZ3, C10orf71, SYNPO, NDRG2, ART1, GMPR, ENO3,
MYBPC2, MAST2, TRIP10, C1orf21, PLPP7, UBAC1, PARVB, PEBP4, THRB, ASB2, MYOT, LRRC2, CIPC, SRL, RGMA, KANSL3, GAMT, EPM2A, SLN, CASTOR3P, MYADML2, MAOB, RAD23A, TBX15, ANK1,
PDK2, LRRC20, FBXO31, ADHFE1, C19orf47, KCNS3, CACNG6, TRAK1, PLA2G4C, ASB16, SCN1B, ART3, ARHGEF10L, CACNA2D3, DUSP29, KLHL38, SGCG, ANKRD39, PGPEP1L, FHL1, GIMAP6, SLC2A4, CACNB1, SMTNL1, ALDH5A1,
GID4, MYBPC1, ANKRD40, OSBPL1A, TNNC2, DTNA, ASB10, GHR, TRIM7, TSPAN7, CHRNA10, SLC25A42, IDH2, MEF2D, GPHN, MYOM2, FSD2, CPT1B, SLC29A2, PHKA1, HHATL, CAP2, TBC1D4, EZH1, FOXO4,
ACHE, COBL, PROB1, NOS1, RBFOX1, TEF, KLHL33, CNNM4, CNKSR1, TMEM52, PTPN3, GPR157, TRDN, PPP1R1A, GIMAP8, TTLL11, TXLNB, AMIGO1, SLC25A12, NRDC, IMPA2, ATP2B2, PPP1R3F, MYPN, TNNT1,
DAPK2, THRA, ZNF592, DOP1B, BIN1, ADCY2, STAC3, ZNF423, UBE2QL1, PADI2, HSPA2, CCDC69, USP2, HSPB8, DENND4B, PPP3CB, DCUN1D2, WDTC1, GIMAP4, CNNM3, TAPT1, EIF4E3, CACNG1, PGAM2, SRRD,
RTN2, SPEG, SLC24A3, GKAP1, CUL4A, PHKB, OPTN, MLLT6, RYR1, CD38, DUSP3, LDHD, TNNT3, SYPL2, MLXIP, PIP4K2B, CRAT, FBXW4, PCBD2, KAT2B, CORO6, NRAP, ZBTB47, FLII, DIP2C,
MVB12B, MTUS1, DEPTOR, FXYD1, CPEB3, ACADS, FHOD1, WWP1, MFN2, DIS3L, TMEM143, SHISA4, SVIL, HAGH, SLC36A2, FAF1, MYH14, CEP68, UBE2G1, ACO2, AGMAT, CLUH, KCNT1, COQ7, DHRS7C,
ASB15, MIEF2, UCP3, ST3GAL3, DVL1, NFATC1, HIF1AN, ARHGEF37, GPT2, AGPAT3, FITM1, STBD1, KEAP1, TOM1, LRRC14B, DCAF5, CUTC, ALKBH5, RILPL1, RASA4, PRKAR2A, MTMR10, VPS4A, WI2-1896O14.1, BTBD6
